# tRNA 5'-leader removal

Organism: Macaca mulatta
Source: Gene Ontology annotations
Aspect: biological process
Evidence codes: IBA biological aspect of ancestor; IEA electronic annotation

Generation of the mature 5'-end of the tRNA, usually via an endonucleolytic cleavage by RNase P.

Genes annotated directly (6):
- POP1 (POP1 homolog, ribonuclease P/MRP subunit): involved in, IEA; IBA
- POP5 (POP5 ribonuclease P/MRP subunit): involved in, IBA; IEA
- PRORP (protein only RNase P catalytic subunit): involved in, IBA
- RPP25L (ribonuclease P/MRP subunit p25 like): involved in, IBA
- RPP38 (ribonuclease P/MRP subunit p38): involved in, IBA; IEA
- RPP40 (ribonuclease P/MRP subunit p40): involved in, IBA; IEA

Genes annotated directly: involved in, IEA (4):
POP4, POP7, RPP14, RPP30

Identifier: GO:0001682
Synonyms: tRNA 5' leader removal
Parent terms: is a tRNA 5'-end processing
